ABalaapppa
Caenorhabditis elegans, WormBase anatomy annotations

embryonic cell

Identifier: WBbt:0006026
Parent terms: is a embryonic cell

Genes expressed here (4):
- elt-6 (Transcription factor elt-6): WBPaper00040986; WBPaper00004833
- egl-18 (Putative transcription factor egl-18): WBPaper00004833 | enriched, WBPaper00061340
- eor-1 (C2H2-type domain-containing protein;Zinc finger protein): WBPaper00040986 | enriched, WBPaper00061340
- hcp-3 (Histone H3-like centromeric protein hcp-3): uncertain, WBPaper00005281

Genes expressed here: WBPaper00040986 (7):
- die-1 (C2H2-type domain-containing protein)
- sup-37 (C2H2-type domain-containing protein)
- rad-54.L2 (Helicase ARIP4;Helicase ATP-binding domain-containing protein)
- zip-8 (bZIP transcription factor 8)
- lin-26 (Transcription factor lin-26)
- cdc-5L (Cell division cycle 5-like protein)
- saeg-2 (Suppressor of activated egl-4 protein 2)

Genes expressed here: enriched, WBPaper00061340 (298):
his-24, clec-29, crim-1, Y17G9B.2, ceh-8, smgl-2, lido-7, gem-4, C17E7.12, K02B12.2, T22B7.4, F57G12.1, fbxb-100, pad-2, pstk-1, pis-1, ces-1, hcp-4, hil-7, R166.3, fbxb-96, lido-11, his-57, sas-7, mab-21,
Y69A2AR.28, lgc-42, lido-3, sdz-18, pph-6, K12H6.7, C43D7.8, sir-2.1, T25E12.6, sel-2, Y47G6A.31, adah-1, fbxb-37, Y43B11AL.1, hmg-11, C54G4.4, col-44, sld-5, nmtn-1, trpp-12, F10D2.10, lido-10, mes-4, Y17G9B.11, his-8,
hlh-16, Y71F9AL.6, K09E9.3, C08F1.10, W04A8.4, srsx-32, Y17G9B.8, lron-11, C35D10.6, ndc-80, his-4, hmg-1.1, K08E4.2, kbp-2, C23H4.6, F20C5.5, memi-3, R11E3.2, C08F1.6, T10E9.14, unk-1, C40A11.4, mdt-20, Y51H4A.1, lelo-3,
T02E9.5, frm-4, madf-11, lat-1, C08B11.9, F56A8.4, wdr-37, mdf-2, mix-1, C06E8.5, Y51A2A.16, F23B12.4, col-63, K05F6.4, cyb-1, F13B6.1, kbp-3, Y49F6C.2, C50F4.6, hil-2, C24H12.2, kmo-2, tpxl-1, anoh-2, R04E5.9,
cids-2, ric-8, trt-1, ugt-50, bath-38, T05A7.3, C40A11.6, F28F9.2, lem-3, Y45G5AM.5, F22D3.5, F31B12.4, sdz-14, taf-5, apb-3, erh-2, pigt-1, nhr-59, ZC395.5, hmg-1.2, Y58A7A.5, ctf-18, vps-8, spig-12, cest-7,
C44B7.11, T28A11.22, acl-14, thk-1, wars-1, Y82E9BR.1, C40A11.2, unc-39, fbxb-78, cyk-4, dcr-1, Y11D7A.19, nuc-1, atz-1, W10D9.1, Y51H7C.15, mab-20, unc-75, gem-1, T16A1.10, egl-46, R151.8, cmt-1, Y46G5A.8, sptf-1,
knl-2, F32E10.5, C29F7.3, ZK858.5, madd-2, ZK287.1, cutl-20, mdss-1, ntl-9, ZK1127.12, gtnt-4, pif-1, R07D5.2, W05F2.3, sld-2, F15A4.2, unc-33, tag-296, nrde-1, rig-6, fitm-2, Y49A10A.2, F45F2.11, toe-2, pxd-1,
ina-1, ceh-32, C10G8.3, F53G2.1, rei-1, chaf-1, T02E9.6, cfap-20, F36G3.2, F38C2.7, Y17D7C.1, hil-3, pcmd-1, Y82E9BR.17, fsn-1, citk-1, fbxb-77, swsn-7, klp-19, spe-42, sys-1, ints-3, asp-4, lin-5, flcn-1,
F21D5.9, srt-63, ins-2, xpo-2, ngn-1, arrd-2, T28B8.1, T09B4.5, Y94H6A.3, clec-266, ben-1, F07E5.12, attf-2, smrn-1, kvs-2, F32D1.3, ZC21.10, Y17D7C.6, C46C11.4, W04A8.1, skr-21, sdz-5, his-68, C24H12.1, cks-1,
C40A11.3, T05B11.7, T25B9.8, npp-26, bath-4, C33E10.1, R04A9.7, dhc-4, mek-2, fbxb-88, gcna-1, Y41D4A.3, fbxb-66, rsf-1, npp-4, swsn-1, Y45G5AM.7, C41H7.2, smu-2, ins-3, sre-45, EEED8.15, Y37E11AL.2, noca-1, hlh-34,
F47G3.3, B0513.4, rsa-2, fbxb-10, swsn-9, slcr-46.3, fubl-4, F19B10.1, zfp-2, hrpa-1, lido-8, ver-3, lido-9, pak-2, T04F8.9, F26F12.3, smg-5, lin-54, Y71F9AL.7, Y50D7A.10, cki-1, ssp-34, F55C9.15, fhip-1, fbxb-15,
skpo-1, H14E04.2, tmed-13, lido-12, cank-26, Y64G10A.7, spe-9, ced-8, hrg-10, C09G4.4, pop-1, sft-1, egl-1, F59E12.15, his-2, T05F1.4, htz-1, zag-1, C29F9.12, aph-2, R13A5.15, B0034.1, haf-6
